Organism: Homo sapiens
Source: Harmonizome dataset Sanger Dependency Map Cancer Cell Line Proteomics
Set type: cell line
Association: gene-cell line associations by differential expression of genes across cell lines
Measurement: protein expression by mass spectrometry

Higher abundance (99):
- ACSL4 (acyl-CoA synthetase long chain family member 4)
- AP2A1 (adaptor related protein complex 2 subunit alpha 1)
- ARNT (aryl hydrocarbon receptor nuclear translocator)
- BIRC5 (baculoviral IAP repeat containing 5)
- CDC23 (cell division cycle 23)
- CFTR (CF transmembrane conductance regulator)
- COX7C (cytochrome c oxidase subunit 7C)
- DDX60 (DExD/H-box helicase 60)
- DHX30 (DExH-box helicase 30)
- DOCK9 (dedicator of cytokinesis 9)
- DUSP12 (dual specificity phosphatase 12)
- DYNLL1 (dynein light chain LC8-type 1)
- DYNLL1P7 (dynein light chain LC8-type 1 pseudogene 7)
- EMC8 (ER membrane protein complex subunit 8)
- FBL (fibrillarin rRNA 2'-O-methyltransferase)
- FKBP8 (FKBP prolyl isomerase 8)
- FLNC (filamin C)
- FXR2 (FMR1 autosomal homolog 2)
- GNB4 (G protein subunit beta 4)
- GNL3 (G protein nucleolar 3)
- GRPEL1 (GrpE like 1, mitochondrial)
- GTPBP4 (GTP binding protein 4)
- HACL1 (2-hydroxyacyl-CoA lyase 1)
- HK2 (hexokinase 2)
- HOMER1 (homer scaffold protein 1)
- HSCB (HscB mitochondrial iron-sulfur cluster cochaperone)
- IRS4 (insulin receptor substrate 4)
- JUN (Jun proto-oncogene, AP-1 transcription factor subunit)
- LIMS1 (LIM zinc finger domain containing 1)
- LMNB2 (lamin B2)
- LOC100131795
- LOC646626
- LYAR (Ly1 antibody reactive)
- MAFF (MAF bZIP transcription factor F)
- MED12 (mediator complex subunit 12)
- METTL1 (methyltransferase 1, tRNA methylguanosine)
- MFN2 (mitofusin 2)
- MMP1 (matrix metallopeptidase 1)
- MMP27 (matrix metallopeptidase 27)
- MRGBP (MRG domain binding protein)
- MYH14 (myosin heavy chain 14)
- NEK5 (NIMA related kinase 5)
- NIFK (nucleolar protein interacting with the FHA domain of MKI67)
- NOL7 (nucleolar protein 7)
- NOP56 (NOP56 ribonucleoprotein)
- NOP58 (NOP58 ribonucleoprotein)
- NPHS1 (NPHS1 adhesion molecule, nephrin)
- NPM1 (nucleophosmin 1)
- NUMB (NUMB endocytic adaptor protein)
- NYX (nyctalopin)
- ORC1 (origin recognition complex subunit 1)
- PALM2AKAP2 (PALM2 and AKAP2 fusion)
- PET100 (PET100 cytochrome c oxidase chaperone)
- PLAUR (plasminogen activator, urokinase receptor)
- PNN (pinin, desmosome associated protein)
- POP1 (POP1 ribonuclease P/MRP subunit)
- PPIF (peptidylprolyl isomerase F)
- PROCR (protein C receptor)
- QSOX2 (quiescin sulfhydryl oxidase 2)
- RAB18 (RAB18, member RAS oncogene family)
- RAB23 (RAB23, member RAS oncogene family)
- RAB33B (RAB33B, member RAS oncogene family)
- RAB5A (RAB5A, member RAS oncogene family)
- RAB8B (RAB8B, member RAS oncogene family)
- RBM7 (RNA binding motif protein 7)
- RDH11 (retinol dehydrogenase 11)
- RNF5 (ring finger protein 5)
- RPL30 (ribosomal protein L30)
- RRP9 (ribosomal RNA processing 9, U3 small nucleolar RNA binding protein)
- SEC22B (SEC22 homolog B, vesicle trafficking protein)
- SLC1A4 (solute carrier family 1 member 4)
- SLC39A7 (solute carrier family 39 member 7)
- SLC44A1 (solute carrier family 44 member 1)
- SMTN (smoothelin)
- SOD2 (superoxide dismutase 2)
- SPICE1 (spindle and centriole associated protein 1)
- SRCAP (Snf2 related CREBBP activator protein)
- STOML2 (stomatin like 2)
- TAF8 (TATA-box binding protein associated factor 8)
- TFRC (transferrin receptor)
- TIMM22 (translocase of inner mitochondrial membrane 22)
- TMEM123 (transmembrane protein 123)
- TMX1 (thioredoxin related transmembrane protein 1)
- TOMM22 (translocase of outer mitochondrial membrane 22)
- TOMM40 (translocase of outer mitochondrial membrane 40)
- TOMM6 (translocase of outer mitochondrial membrane 6)
- TONSL (tonsoku like, DNA repair protein)
- TPX2 (TPX2 microtubule nucleation factor)
- UQCR10 (ubiquinol-cytochrome c reductase, complex III subunit X)
- USE1 (unconventional SNARE in the ER 1)
- USP33 (ubiquitin specific peptidase 33)
- VAPB (VAMP associated protein B and C)
- VDAC2 (voltage dependent anion channel 2)
- VRK1 (VRK serine/threonine kinase 1)
- WARS2 (tryptophanyl tRNA synthetase 2, mitochondrial)
- WDR12 (WD repeat domain 12)
- WDR36 (WD repeat domain 36)
- YME1L1 (YME1 like 1 ATPase)
- ZNF384 (zinc finger protein 384)

Lower abundance (98):
- AHRR (aryl hydrocarbon receptor repressor)
- ALDH4A1 (aldehyde dehydrogenase 4 family member A1)
- ANKLE1 (ankyrin repeat and LEM domain containing 1)
- APBB1IP (amyloid beta precursor protein binding family B member 1 interacting protein)
- ATP6V1D (ATPase H+ transporting V1 subunit D)
- BKGD (beta-keto-L-gulonate decarboxylase)
- BLVRA (biliverdin reductase A)
- BRD3 (bromodomain containing 3)
- C5orf22 (chromosome 5 open reading frame 22)
- CAAP1 (caspase activity and apoptosis inhibitor 1)
- CAPZA2 (capping actin protein of muscle Z-line subunit alpha 2)
- CASK (calcium/calmodulin dependent serine protein kinase)
- CASP7 (caspase 7)
- CCDC43 (coiled-coil domain containing 43)
- CDC27 (cell division cycle 27)
- CDK4 (cyclin dependent kinase 4)
- CDK5RAP2 (CDK5 regulatory subunit associated protein 2)
- CDYL (chromodomain Y like)
- CLIP2 (CAP-Gly domain containing linker protein 2)
- COG6 (component of oligomeric golgi complex 6)
- CPT2 (carnitine palmitoyltransferase 2)
- CTPS2 (CTP synthase 2)
- CYP11A1 (cytochrome P450 family 11 subfamily A member 1)
- DNAAF5 (dynein axonemal assembly factor 5)
- DNM1P26 (dynamin 1 pseudogene 26)
- FLAD1 (flavin adenine dinucleotide synthetase 1)
- FRA1C (fragile site, aphidicolin type, common, fra(1)(p31.2))
- FRRS1 (ferric chelate reductase 1)
- GAK (cyclin G associated kinase)
- GID8 (GID complex subunit 8 homolog)
- GNG10 (G protein subunit gamma 10)
- GRHPR (glyoxylate and hydroxypyruvate reductase)
- GSR (glutathione-disulfide reductase)
- GTF3C5 (general transcription factor IIIC subunit 5)
- GTPBP2 (GTP binding protein 2)
- HAO2 (hydroxyacid oxidase 2)
- HGH1 (HGH1 cochaperone)
- HIBADH (3-hydroxyisobutyrate dehydrogenase)
- IAH1 (isoamyl acetate hydrolyzing esterase 1 (putative))
- IDH2 (isocitrate dehydrogenase (NADP(+)) 2)
- INTS1 (integrator complex subunit 1)
- KDM1B (lysine demethylase 1B)
- LAMTOR5 (late endosomal/lysosomal adaptor, MAPK and MTOR activator 5)
- LIG3 (DNA ligase 3)
- LOC102723922
- LOC105378759
- LRRK1 (leucine rich repeat kinase 1)
- LYPLA2 (lysophospholipase 2)
- MAEA (macrophage erythroblast attacher, E3 ubiquitin ligase)
- MGAT3 (beta-1,4-mannosyl-glycoprotein 4-beta-N-acetylglucosaminyltransferase)
- MPST (mercaptopyruvate sulfurtransferase)
- MSK32
- MSRB2 (methionine sulfoxide reductase B2)
- MYO18A (myosin XVIIIA)
- NIT1 (nitrilase 1)
- NOTCH1 (notch receptor 1)
- OSBP2 (oxysterol binding protein 2)
- PAAF1 (proteasomal ATPase associated factor 1)
- PAIP2 (poly(A) binding protein interacting protein 2)
- PCSK6 (proprotein convertase subtilisin/kexin type 6)
- PLAU (plasminogen activator, urokinase)
- PLD2 (phospholipase D2)
- PLS1 (plastin 1)
- PMM2 (phosphomannomutase 2)
- POLR2B (RNA polymerase II subunit B)
- PPP1R12BP1 (protein phosphatase 1 regulatory subunit 12B pseudogene 1)
- PPP4R1 (protein phosphatase 4 regulatory subunit 1)
- PRDX2 (peroxiredoxin 2)
- PSPH (phosphoserine phosphatase)
- PYGL (glycogen phosphorylase L)
- RABEPK (Rab9 effector protein with kelch motifs)
- RABGGTB (Rab geranylgeranyltransferase subunit beta)
- RAP1GDS1 (Rap1 GTPase-GDP dissociation stimulator 1)
- RASAL2 (RAS protein activator like 2)
- REEP3 (receptor accessory protein 3)
- SCAF8 (SR-related CTD associated factor 8)
- SKA3 (spindle and kinetochore associated complex subunit 3)
- SLC25A4 (solute carrier family 25 member 4)
- SLC27A1 (solute carrier family 27 member 1)
- SLC4A1AP (solute carrier family 4 member 1 adaptor protein)
- SLC9A6 (solute carrier family 9 member A6)
- SNTB1 (syntrophin beta 1)
- SRA1 (steroid receptor RNA activator 1)
- SSU72 (SSU72 homolog, RNA polymerase II CTD phosphatase)
- STK11IP (serine/threonine kinase 11 interacting protein)
- SUPT20HL1 (SUPT20H like 1)
- SYAP1 (synapse associated protein 1)
- TBCE (tubulin folding cofactor E)
- TMEM70 (transmembrane protein 70)
- TMSB4Y (thymosin beta 4 Y-linked)
- TRAPPC1 (trafficking protein particle complex subunit 1)
- TRIM24 (tripartite motif containing 24)
- TRMT61B (tRNA methyltransferase 61B)
- TSNAX (translin associated factor X)
- UBE2L3 (ubiquitin conjugating enzyme E2 L3)
- VPS25 (vacuolar protein sorting 25 homolog)
- XPO6 (exportin 6)
- XPOT (exportin for tRNA)

Gene list: ASH-3
cell line derived from -666 (Catalogue of Somatic Mutations In Cancer)
Link: https://cellmodelpassports.sanger.ac.uk/passports/SIDM00491
